# isolated hyperchlorhidrosis

Organism: Homo sapiens
Source: DISEASES (Jensen lab), knowledge channel; confidence from 1 to 5

A skin disease characterized by excessive loss of salt in sweat resulting in low levels of salt in the blood in the absence of other symptoms that has material basis in homozygous or compound heterozygous mutation in the CA12 gene on chromosome 15q22.2.

Genes annotated directly (1):
- CA12 (carbonic anhydrase 12): confidence 5, MedlinePlus

Identifier: DOID:0111371
Synonyms: CA12-RELATED CONDITION; carbonic anhydrase XII deficiency; HYCHL
Parent terms: is a autosomal recessive disease; is a inherited metabolic disorder; is a Hyperhidrosis
